# ribonucleoprotein complex binding

Organism: Danio rerio
Source: Gene Ontology annotations
Aspect: molecular function
Evidence codes: IEA electronic annotation

Binding to a complex of RNA and protein.

Genes annotated directly: enables, IEA (4):
bop1, pes1, wdr12, znf593

Further genes annotated to more specific terms (48):
pelo, derl1, csde1, nmd3, eif5a, letm1, tma16, tmco1, eef2a.1, ncln, ccdc47, cpeb2, cpeb4a, srpra, rack1, cpeb1b, letm2, letmd1, eif3k, bag6l, eef2l2, dnajc2, dap, derl3, cpeb4b,
denr, zgc:103482, guf1, nopchap1, ola1, taco1, nomo, cpeb3, sec61a1b, malsu1, gtpbp6, znf574, tmem223, dapl1b.1, tmem147, znf598, shfl, mtrfr, eral1, eif5a2, pym1, eef2b, eif6

Identifier: GO:0043021
Synonyms: protein-RNA complex binding; ribonucleoprotein binding; RNP binding
Parent terms: is a protein-containing complex binding
Child terms with annotated genes: signal recognition particle binding (3); snoRNP binding (1); ribosome binding (42); RISC complex binding (1); preribosome binding (1)
